Organism: Mus musculus
Source: Enrichr library MGI Mammalian Phenotype 2017
Set type: genes associated with a phenotype

Genes (34):
Bbox1, Cdkn1c, Fgf8, Fgfr1, Foxb1, Fuz, Gbx2, Gli3, Grid2, Hhat, Htt, Ift88, Kat2a, Kif2a, Lemd2, Lrp6, Mtor, Mycbp2, Naglu, Napa, Otx1, Otx2, Pax2, Pikfyve, Pitx3,
Smad1, Smad9, Sos1, Tulp3, Uchl5, Vac14, Vangl2, Wnt1, Zic3

Gene set: MP:0000897 abnormal midbrain morphology
